Organism: Homo sapiens
Source: miEAA, miRPathDB GO Biological process mature

microRNAs (101):
hsa-miR-199a-3p, hsa-miR-26a-5p, hsa-miR-221-3p, hsa-miR-184, hsa-miR-646, hsa-miR-15a-5p, hsa-miR-376c-3p, hsa-miR-892b, hsa-miR-138-5p, hsa-miR-203a-3p, hsa-miR-16-5p, hsa-miR-503-5p, hsa-miR-135a-5p, hsa-miR-625-5p, hsa-miR-31-5p, hsa-miR-204-5p, hsa-miR-206, hsa-miR-451a, hsa-miR-223-3p, hsa-miR-378a-3p, hsa-miR-133b, hsa-miR-34a-5p, hsa-miR-487b-3p, hsa-miR-148a-3p, hsa-miR-193a-3p,
hsa-miR-146a-5p, hsa-miR-625-3p, hsa-miR-130b-3p, hsa-miR-145-5p, hsa-miR-29b-3p, hsa-miR-27a-3p, hsa-miR-124-3p, hsa-miR-424-5p, hsa-miR-185-5p, hsa-miR-488-5p, hsa-miR-4678, hsa-miR-183-5p, hsa-miR-3191-5p, hsa-miR-218-5p, hsa-miR-214-3p, hsa-miR-483-3p, hsa-miR-497-5p, hsa-miR-21-5p, hsa-miR-186-5p, hsa-miR-199a-5p, hsa-miR-22-3p, hsa-miR-34c-5p, hsa-miR-195-5p, hsa-miR-181a-5p, hsa-miR-125b-5p,
hsa-miR-96-5p, hsa-miR-200c-3p, hsa-miR-574-3p, hsa-miR-140-5p, hsa-miR-29c-3p, hsa-miR-194-5p, hsa-miR-744-5p, hsa-miR-429, hsa-miR-494-3p, hsa-miR-15b-5p, hsa-miR-301a-5p, hsa-miR-146b-5p, hsa-miR-141-3p, hsa-miR-200b-3p, hsa-miR-19a-3p, hsa-miR-139-5p, hsa-miR-144-3p, hsa-miR-128-3p, hsa-miR-381-3p, hsa-miR-1277-3p, hsa-miR-205-5p, hsa-miR-155-5p, hsa-miR-6838-5p, hsa-miR-101-3p, hsa-miR-519d-3p,
hsa-miR-132-3p, hsa-miR-193b-3p, hsa-miR-107, hsa-miR-222-3p, hsa-miR-93-5p, hsa-miR-448, hsa-miR-17-5p, hsa-miR-20a-5p, hsa-miR-1-3p, hsa-miR-663a, hsa-miR-19b-3p, hsa-miR-20b-5p, hsa-miR-34a-3p, hsa-miR-200a-3p, hsa-miR-196b-3p, hsa-miR-126-3p, hsa-miR-29a-3p, hsa-miR-106b-5p, hsa-miR-300, hsa-miR-130a-3p, hsa-miR-10b-5p, hsa-miR-182-5p, hsa-miR-301b-3p, hsa-miR-106a-5p, hsa-miR-125a-5p,
hsa-miR-708-5p

microRNA set: regulation of intracellular signal transduction
